Relations of Homo sapiens SMNDC1 in MSigDB transcription factor motif sets, through Pathway Commons

SMNDC1 has its expression controlled by ARNT; MAZ; SREBF1.